Organism: Homo sapiens
Source: DisGeNET, all sources
Class: Neoplastic Process

Score below 0.1, mostly text-mined (6):
- BRAF (B-Raf proto-oncogene, serine/threonine kinase)
- CD34 (CD34 molecule)
- IDH1 (isocitrate dehydrogenase (NADP(+)) 1)
- MN1 (MN1 proto-oncogene, transcriptional regulator)
- RBM10 (RNA binding motif protein 10)
- OLIG2 (oligodendrocyte transcription factor 2)

Disease: Astroblastoma
UMLS: C0334587
